DNA damage checkpoint (GO:0000077)
Caenorhabditis elegans, WormEnrichr library GO Biological Process GeneRIF Predicted zscore

Set type: genes predicted for the term from their co-expression with genes already linked to it

Genes (200):
rnr-1, mop-25.3, K12D12.5, usp-46, mre-11, spt-16, tdpt-1, hpr-17, gld-3, cfp-1, dsh-2, orc-4, lin-54, aptf-3, tbp-1, mcm-4, mex-6, spn-4, set-22, ani-1, rif-1.1, mlh-1, zif-1, dscc-1, cyk-4,
trcs-2, R119.1, W03C9.2, oops-1, F55A11.4, npp-15, slfl-3, wago-1, mcm-10, T22D1.5, eri-1, meg-3, hal-2, Y105E8A.21, npp-10, F41G3.6, F23D12.2, ari-1.4, nse-4, hira-1, spd-2, rmh-1, lex-1, sun-1, rad-51,
cdk-1, nemp-1, C49F5.6, F52C6.2, F46B6.5, sna-2, tftc-3, har-2, W06B4.1, spd-5, czw-1, mip-1, apc-1, D2030.8, H31G24.3, Y14H12B.2, F10E9.3, dsb-2, pold-1, scc-1, pid-3, cyb-2.2, gpd-1, Y106G6H.6, tsp-12,
asfl-1, smc-5, zipt-2.4, dnsn-1, puf-6, T07C4.3, drp-1, T23B3.1, mcm-3, C08F8.3, rcor-1, T24D1.2, R09A8.2, deps-1, nefr-1, F56D2.2, isw-1, pig-1, R144.10, zen-4, B0205.9, sut-6, ergo-1, bath-30, msh-2,
F56F11.4, lotr-1, citk-2, rga-3, rfc-3, hsr-9, gon-14, rpb-3, cku-70, him-17, mbtr-1, C16C8.12, ntl-2.2, set-24, cdc-25.1, mcm-7, ints-7, snpc-4, fem-3, D1007.8, glp-1, tim-1, C28A5.1, act-2, gon-4,
C16C8.16, madf-6, tbg-1, C50B6.3, alg-5, glh-3, K09E3.7, egg-3, wdr-5.3, F09G2.8, fzy-1, nop-1, bath-2, pcn-1, F40F8.11, npp-19, F26A1.1, hop-1, klc-1, pash-1, npp-5, orc-5, pgap-1, capg-2, efl-1,
bath-42, htp-3, ctf-4, F14D7.2, inx-22, ima-1, T05F1.2, Y24F12A.1, icp-1, meg-2, swsn-2.2, cpb-3, lin-35, H04D03.2, fbxa-206, bub-3, snpc-1.2, meg-4, usip-1, wee-1.3, mip-2, rnh-2, Y43E12A.3, zyg-12, imb-2,
hcp-4, pole-1, nasp-2, hrpk-2, mes-4, C13G5.2, F52B5.2, plk-1, ythc-2, orc-1, drsh-1, brf-1, meg-1, ifet-1, egc-2, slx-1, duo-3, rpa-1, mcm-6, eri-5, hcf-1, Y119C1A.1, mut-7, dut-1, ccep-97
